LINC02744
Homo sapiens, Enrichr library lncHUB lncRNA Co-Expression

Set type: genes whose expression correlates most with the named gene across public RNA-seq samples
Resource: https://amp.pharm.mssm.edu/lnchub/

Genes (100):
TCEAL7, ZBTB7C, DYNC1I1, TPBGL, SLCO3A1, RASSF9, ACAP2, IMPG2, BMP7, CDK5R2, SYT4, FGF17, TAC1, PLCXD3, SCG5, EPHA8, ABCA13, PIGX, PINLYP, DRD2, CELF4, NXNL1, BSCL2, PRCD, VWA5B2,
CHRNA3, DIABLO, KRT222, RIMBP2, BEGAIN, SUSD4, KLHL13, CACNA1B, SKOR1, INSRR, SLC6A2, CHRNB4, CHST7, TLX2, LRRC4, CFAP20, BCAM, CYB561, TMEM221, CPLX2, SCG2, ST8SIA3, NPBWR2, GCH1, MRAP2,
KCNG4, OPRM1, RAB3C, BEX2, FAM163A, FAM237A, JAKMIP1, FAM131A, ABCF3, UCHL1, TH, KCNB2, HAND1, HAND2, CHGB, SYT2, PHOX2A, KCTD1, LRRTM1, C20orf204, DKK3, SYP, RET, TPGS2, TMOD1,
SESN3, SHF, B3GNT4, CACNA2D3, GPR27, NFE2L2, GLRA1, ECE2, XXYLT1, RGS5, MARCHF11, DGKK, SCN9A, CHGA, TSTD2, FAM90A1, FAM43A, TENM4, GPR149, APLP1, TAGLN3, NECTIN1, ZIC4, PGAP4, NTRK1
